Organism: Homo sapiens
Source: Enrichr library DisGeNET
Set type: genes associated with a disease
Resource: https://www.disgenet.org

Genes (16):
- CIITA (class II major histocompatibility complex transactivator)
- DOCK8 (dedicator of cytokinesis 8)
- STK4 (serine/threonine kinase 4)
- RFXANK (regulatory factor X associated ankyrin containing protein)
- ADA (adenosine deaminase)
- IL2RG (interleukin 2 receptor subunit gamma)
- RAG2 (recombination activating 2)
- GATA2 (GATA binding protein 2)
- RFXAP (regulatory factor X associated protein)
- RFX5 (regulatory factor X5)
- IL2RA (interleukin 2 receptor subunit alpha)
- EPG5 (ectopic P-granules 5 autophagy tethering factor)
- RAG1 (recombination activating 1)
- DCLRE1C (DNA cross-link repair 1C)
- TYK2 (tyrosine kinase 2)
- STAT3 (signal transducer and activator of transcription 3)

Set: Recurrent fungal infections
